regulation of atrial cardiac muscle cell membrane depolarization
Macaca mulatta, Gene Ontology annotations

Any process that modulates the establishment or extent of a membrane potential in the depolarizing direction away from the resting potential in an atrial cardiomyocyte.

Identifier: GO:0060371
Synonyms: regulation of atrial cardiac muscle cell depolarization; regulation of atrial cardiomyocyte membrane depolarization
Parent terms: is a regulation of membrane depolarization
Aspect: biological process
Evidence codes: IBA biological aspect of ancestor; IEA electronic annotation

Genes annotated directly (2):
- SCN10A (sodium voltage-gated channel alpha subunit 10): involved in, IBA; IEA
- SCN5A (sodium voltage-gated channel alpha subunit 5): involved in, IBA; IEA

Genes annotated directly: involved in, IEA (6):
SCN9A, GJA5, SCN3B, SCN8A, SCN2B, FHL1
